Set: Thyroiditis
Species: Homo sapiens
Database: Enrichr library GeDiPNet 2023
Set type: genes associated with a disease
Resource: http://gedipnet.bicnirrh.res.in/

Genes (45):
ADA, AKT1, CASP10, CHD7, DCLRE1C, FAS, FASLG, FOXP3, GPR35, HLA-DQA1, HLA-DQB1, IL2RG, IL7R, ITCH, LIG4, MECP2, MST1, MT-CO1, MT-CO2, MT-CO3, MT-ND1, MT-ND4, MT-ND5, MT-ND6, MT-TF,
MT-TH, MT-TL1, MT-TQ, MT-TS1, MT-TS2, MT-TW, NLRP1, PIK3CA, PRKCD, PTEN, RAG1, RAG2, RASGRP1, RMRP, RPS6KA3, STAT1, TBX2, TCF4, TG, ZFAT
